GO term: intramolecular phosphotransferase activity
Species: Sus scrofa
Database: Gene Ontology annotations
Description: Catalysis of the transfer of a phosphate group from one position to another within a single molecule.
Identifier: GO:0016868
Synonyms: intramolecular transferase activity, phosphotransferases; phosphomutase activity; phosphotransferase activity, with regeneration of donors, apparently catalyzing intramolecular transfers
Parent terms: is a intramolecular transferase activity
Child terms with annotated genes: bisphosphoglycerate mutase activity (3); phosphoacetylglucosamine mutase activity (1); phosphoglucomutase activity (2); phosphomannomutase activity (3); phosphoglycerate mutase activity (3); phosphopentomutase activity (1)
Aspect: molecular function
Evidence codes: IEA electronic annotation

Genes annotated directly: enables, IEA (7):
PGM2, PGM5, BPGM, PGAM2, PGM2L1, PGAM1, PGM3

Further genes annotated to more specific terms (3):
- A0A287AHT6
- PMM1 (phosphomannomutase 1)
- PMM2 (phosphomannomutase 2)
